Organism: Mus musculus
Source: Gene Ontology annotations
Aspect: biological process
Evidence codes: IMP mutant phenotype

Shown not to apply (2):
- Tgfb1 (transforming growth factor, beta 1): involved in, IMP PMID:19161227
- Tgfb3 (transforming growth factor, beta 3): involved in, IMP PMID:19161227

Further genes annotated to more specific terms (4):
Eng, Tgfb2, Tgfbr1, Tgfbr2

GO term: regulation of epithelial to mesenchymal transition involved in endocardial cushion formation
Any process that modulates the frequency, rate or extent of epithelial to mesenchymal transition involved in endocardial cushion formation.
Identifier: GO:1905005
Parent terms: is a regulation of cardiac epithelial to mesenchymal transition
Regulates: regulates epithelial to mesenchymal transition involved in endocardial cushion formation
Child terms with annotated genes: negative regulation of epithelial to mesenchymal transition involved in endocardial cushion formation (1); positive regulation of epithelial to mesenchymal transition involved in endocardial cushion formation (4)
